histidine degradation
Homo sapiens, HumanCyc, ConsensusPathDB

Genes (6):
- HAL (histidine ammonia-lyase)
- AMDHD1 (amidohydrolase domain containing 1)
- MTHFD1 (methylenetetrahydrofolate dehydrogenase, cyclohydrolase and formyltetrahydrofolate synthetase 1)
- MTHFD2 (methylenetetrahydrofolate dehydrogenase (NADP+ dependent) 2, methenyltetrahydrofolate cyclohydrolase)
- UROC1 (urocanate hydratase 1)
- FTCD (formimidoyltransferase cyclodeaminase)
